Organism: Candida albicans SC5314
Source: Gene Ontology annotations
Aspect: biological process
Evidence codes: IBA biological aspect of ancestor

Genes annotated directly (1):
- CAALFM_C110620WA (pseudouridine synthase): involved in, IBA

GO term: box H/ACA sno(s)RNA 3'-end processing
Any process involved in forming the mature 3' end of a box H/ACA RNA molecule.
Identifier: GO:0000495
Synonyms: box H/ACA RNA 3' end processing
Parent terms: is a sno(s)RNA 3'-end processing; is a box H/ACA sno(s)RNA processing
